# typhoid fever

Organism: Homo sapiens
Source: Rat Genome Database disease ontology annotations
Evidence codes: EXP inferred from experiment; IAGP association of genotype and phenotype; ISO sequence orthology

A primary bacterial infectious disease that is a communicable systemic illness, has material basis in Salmonella enterica subsp enterica serovar Typhi, which is transmitted by ingestion of food or water contaminated with the feces of an infected person. The infection has symptom fever, has symptom diarrhea, has symptom prostration, has symptom headache, has symptom splenomegaly, has symptom liver enlargement, has symptom eruption of rose-colored spots, and has symptom leukopenia.

Genes annotated directly (6):
- HLA-DQB1 (major histocompatibility complex, class II, DQ beta 1): susceptibility, IAGP PMID:11120931
- TLR2 (toll like receptor 2): ISO PMID:25667264
- CFTR (CF transmembrane conductance regulator): susceptibility, IAGP PMID:16078047
- LTA (lymphotoxin alpha): susceptibility, IAGP PMID:11120931
- HLA-DRB1 (major histocompatibility complex, class II, DR beta 1): EXP from CTD PMID:25383971 | susceptibility, IAGP PMID:11120931; IAGP PMID:25383971
- TNF (tumor necrosis factor): susceptibility, IAGP PMID:11120931

Identifier: DOID:13258
Synonyms: Abdominal Typhus; Enteric Fever; enteric fevers; Typhoid; Typhoid Fevers; typhoids
Parent terms: is a salmonellosis
